Organism: Mus musculus
Source: miEAA, miRTarBase mature

microRNAs (8):
- mmu-miR-10a-5p
- mmu-miR-10b-5p
- mmu-miR-136-5p
- mmu-miR-19b-3p
- mmu-miR-301b-3p
- mmu-miR-339-5p
- mmu-miR-665-3p
- mmu-miR-706

microRNA set: Stam
